# Finnish type amyloidosis

Organism: Homo sapiens
Source: Alliance of Genome Resources disease annotations
Evidence codes: IAGP association of genotype and phenotype

An amyloidosis that is characterized by abnormal deposits of amyloid protein that mainly affect the eyes, nerves and skin and has material basis in mutations in the gelsolin gene (GSN), and has symptom corneal lattice dystrophy, has symptom bilateral facial paralysis, has symptom cutis laxa.

Associated genes (1):
- GSN (gelsolin): implicated, IAGP

Identifier: DOID:0050637
Synonyms: AGel amyloidosis; amyloid cranial neuropathy with lattice corneal dystrophy; amyloidosis 5; amyloidosis due to mutant gelsolin; amyloidosis V; cerebral amyloid angiopathy, GSN-related
Parent terms: is a primary cutaneous amyloidosis; is a lattice corneal dystrophy
